positive regulation of voltage-gated sodium channel activity (GO:1905152)
Mus musculus, miEAA, GO Annotations indirect mature

microRNAs (16):
mmu-miR-425-5p, mmu-miR-150-5p, mmu-miR-295-3p, mmu-miR-105, mmu-miR-294-3p, mmu-miR-5127, mmu-miR-1981-5p, mmu-miR-30e-5p, mmu-miR-291a-3p, mmu-miR-5125, mmu-miR-302a-3p, mmu-miR-3110-5p, mmu-miR-758-3p, mmu-miR-302d-3p, mmu-miR-302b-3p, mmu-miR-1971
